Organism: Homo sapiens
Source: Probes & Drugs

Targets (6):
- PTGDR (prostaglandin D2 receptor): cellular pActivity 5.92
- PTGER2 (prostaglandin E receptor 2): cellular pActivity 5.72
- PTGER3 (prostaglandin E receptor 3): cellular pActivity 5.4
- PTGER4 (prostaglandin E receptor 4): antagonist; biochemical pActivity 9.15; cellular pActivity 8.78
- PTGFR (prostaglandin F receptor): cellular pActivity 5.7
- TBXA2R (thromboxane A2 receptor): cellular pActivity 6.2

Compound: MF498
